DGIdb Drug Targets 2026
Organism: Homo sapiens
Source: Harmonizome
Sets of proteins targeted by drugs by data aggregation

## GONADOTROPIN-RELEASING HORMONE ANALOG
Genes: CYP19A1, PRL

## L-796,778
Genes: SSTR3

## THIETHYLPERAZINE MALEATE
Genes: DRD2

## PEMETREXED TROMETHAMINE
Genes: GART, DHFR

## N-METHYL-PHE-LYS-PRO-D-CHA-TRP-D-ARG-CO2H
Genes: C5AR1

## TETHERED CHEMERIN 9
Genes: CMKLR1

## SUPROFEN
Genes: PTGS1, PTGS2

## [125I]CXCL12Α (HUMAN)
Genes: CXCR4

## ALLOGENEIC CD123-SPECIFIC UNIVERSAL CAR123-EXPRESSING T-LYMPHOCYTES
Genes: IL3RA

## COMPOUND 21B [PMID: 31430136]
Genes: LOX, LOXL2

## CHF 4227
Genes: ESR2, ESR1

## DIPHENYLPYRALINE HYDROCHLORIDE
Genes: HRH1

## M-CSF
Genes: CSF1R

## CDK INHIBITOR SNS-032
Genes: CCNE1

## BEPOTASTINE BESYLATE
Genes: HRH1

## H. POLYGYRUS TGF-Β MIMIC
Genes: TGFBR2, TGFBR1

## WAY-208466
Genes: HTR6

## VON WILLEBRAND FACTOR HUMAN
Genes: VWF

## COMPOUND 23E [PMID: 17929793]
Genes: GRM1

## [LEU31,PRO34]PYY (HUMAN)
Genes: NPY1R, NPY5R, NPY2R

## RECOMBINANT VACCINIA-B7.1 VACCINE
Genes: MLANA

## COMPOUND 2F [PMID: 2153213]
Genes: HMGCR

## AESCULIOSIDE IIIC
Genes: TOP1

## ORG-25435
Genes: GABRG3

## L-(CIS)-DILTIAZEM
Genes: CNGA1, CNGA3

## COMPOUND 1B [PMID: 18078750]
Genes: CPA1, MME

## PITTSBURGH COMPOUND B
Genes: MAPT

## CARBOXYAMIDOTRIAZOLE OROTATE
Genes: IL2, PIK3CA

## COMPOUND 14J [PMID: 27050842]
Genes: NOS1

## ENTECAVIR
Genes: OCA2

